Organism: Schizosaccharomyces pombe
Source: Gene Ontology annotations
Aspect: molecular function
Evidence codes: ISO sequence orthology

Genes annotated directly (1):
- eap1 (eIF4E-associated protein Eap1): enables, ISO

GO term: eukaryotic initiation factor 4E binding
Binding to eukaryotic initiation factor 4E, a polypeptide factor involved in the initiation of ribosome-mediated translation.
Identifier: GO:0008190
Synonyms: eIF4E binding
Parent terms: is a translation initiation factor binding
